Organism: Homo sapiens
Source: Enrichr library Rare Diseases AutoRIF Gene Lists
Set type: genes associated with a disease
Resource: https://amp.pharm.mssm.edu/geneshot/

Genes (47):
CDA, CYP2A6, HNF1A, CGA, PIGA, PNP, UGT2B15, UGT1A9, CIC, CYP3A4, SLCO1B1, CYP1A2, POLK, LCT, CYP2E1, G6PD, CD4, RELA, UGT1A1, UGT1A4, CYP2C19, UGT2B4, CYP1A1, ITCH, FAP,
KY, MARS1, MCC, SLCO1B3, MYC, C7, HLA-C, KLF4, C2, HLA-B, ABO, UGT1A7, CYP3A5, NANOG, UGT1A3, UGT1A10, UGT1A8, UGT2B7, ABCC2, CYP2D6, SOX2, UGT1A6

Gene set: Crigler Najjar syndrome type 1
